microRNA set: antigen processing and presentation of peptide antigen via MHC class I
Species: Homo sapiens
Database: miEAA, miRPathDB GO Biological process mature

microRNAs (5):
hsa-miR-148a-3p, hsa-miR-186-5p, hsa-miR-324-5p, hsa-miR-152-3p, hsa-miR-331-3p
